DYNLT1
Homo sapiens, miEAA, miRTarBase mature

microRNAs (20):
- hsa-miR-10b-3p
- hsa-miR-203a-3p
- hsa-miR-205-3p
- hsa-miR-29a-3p
- hsa-miR-29b-3p
- hsa-miR-29c-3p
- hsa-miR-326
- hsa-miR-3646
- hsa-miR-374b-3p
- hsa-miR-3942-3p
- hsa-miR-506-5p
- hsa-miR-510-3p
- hsa-miR-5100
- hsa-miR-5682
- hsa-miR-585-5p
- hsa-miR-6074
- hsa-miR-6782-3p
- hsa-miR-6871-3p
- hsa-miR-759
- hsa-miR-892c-5p
